Organism: Homo sapiens
Source: Harmonizome dataset CCLE Cell Line Proteomics
Set type: cell line
Association: gene-cell line associations by differential expression of genes across cell lines
Measurement: protein expression by mass spectrometry

Genes (312):
NUSAP1, CDK16, EMC7, HCK, ITIH2, TRAF3IP3, UBE2G2, CRTC1, PKM, IFT57, IFT140, FGD3, CCDC71L, ORAI1, NOA1, ZFYVE21, RASA3, EED, NDUFAF6, KCTD21, UBTD2, CD274, FGFR1, ECHDC3, SCHIP1,
ANO1, POLDIP2, SDR39U1, MFSD12, SLC25A16, HOMER3, CORO2B, FST, COX7C, GRB10, TRIM4, CERS4, MOB1B, SFXN5, CLK3, MTR, ACSL6, ANKRD10, OSBPL8, ARHGEF1, EMC3, ALKBH6, MIEF1, ABCC1, CTTNBP2NL,
ABHD17A, HJURP, ULBP1, CCAR1, DECR2, CFAP36, ATP13A2, ZBTB10, TP53INP2, RRM1, MTRFR, VMA22, USP48, FEZ2, STRN, UTP20, UBA2, TARDBP, LCLAT1, CCNB2, AKAP12, MRPL2, CD38, NCKIPSD, BLOC1S3,
UHRF2, RHBDD2, STK17B, TIMELESS, ACAT1, RABGGTA, BOD1, SLC2A3, SLC43A2, TRIM37, EEF1A2, CCDC50, WWC3, GTF2F1, PTGS2, IRS1, ARL14EP, FUS, SNRPA, SLC38A12, MYO1C, STAT5B, STARD7, AP2A2, FNIP1,
EIF6, RTN4R, TACC1, RAD18, ADIPOR1, GOT2, SART1, SQSTM1, GRB7, MID1, ELMO3, DNMT3A, RBM4, RNF181, STK35, DUT, MRTFB, KIF20A, LDAF1, SASS6, MASTL, GAS2L1, RNF121, DOK3, PLCB1,
KIF4B, LZTS3, NIPAL1, NME4, DCUN1D1, LMBRD2, DPF3, PBDC1, ANAPC10, KLC3, MED21, BICDL2, GMFG, UBE2T, KAT7, RPL14, ATXN7L3, PRXL2A, TFAP2A, RCAN1, LRP1, ARL5B, SPHK2, PITHD1, HNRNPA1,
NRIP1, TUBE1, RO60, TMEM67, NFS1, IPO5, OCRL, EIF3D, SMAD9, LSM10, HIVEP1, IQCB1, DHX33, SCAMP4, CALD1, DST, MARS2, FANCA, GNAO1, HMGN4, TBC1D15, PDIA3, CTNNBIP1, STX6, KCTD9,
ARSL, PPP1R10, GCFC2, XAB2, WDHD1, B3GAT3, TOP3A, MRPL19, TARS1, RPLP0, ANAPC2, NCAPH, ZNRD2, POLR2K, CENPO, FKBP10, DHRS1, TPD52L2, VLDLR, XXYLT1, TUBGCP4, ERI3, GBP4, RPRD2, GET1,
PCDHGC3, CRLF3, RMI1, HSD17B4, KIF13A, PNPLA8, FKBP4, APMAP, PALMD, RBMX2, EDEM3, NAT10, RAN, TMCO6, DAP3, POLA2, SSR4, AFF4, SIRAL1, NRM, DPP4, BOP1, COA7, STXBP6, RFTN1,
DDX47, APBA1, SRGAP1, LRMDA, CKS1B, MTPN, VKORC1L1, PABIR1, GGT1, PSMD7, NIPSNAP2, SCLT1, CIC, CLPTM1L, RBM45, RPS15A, MCM5, NDUFAF3, GMPS, ARAF, NDUFA8, COPS5, UBE3B, AHCTF1, FIS1,
S100A10, PLD3, SELENOT, GPS1, AQR, TOMM40, ARFIP2, ADI1, CD2BP2, MACO1, CORO7, WDR3, COA5, BLTP3A, EHD2, CEP55, RPS21, SMUG1, BACE2, RBM15B, THYN1, CNBP, CEBPD, SEC24C, PACSIN2,
GAMT, CWF19L1, RBM34, TALDO1, F11R, TPD52L1, TM9SF4, TPM3, UBE2V2, COX7A2L, CCDC51, TMEM165, JMJD8, UBXN2A, ADAR, ARFGEF1, LMF2, ATF7IP, CARMIL1, ASNS, ACOT8, FURIN, DNASE1L1, KLHL13, FKBP14,
DOCK7, FAM91A1, ANKRD46, RMI2, ARPC5, TEAD2, MRPL45, NDUFS3, RPL36AL, PHF20, NEU1, GPX3

Set: SNU719_STOMACH
Tubular Stomach Adenocarcinoma cell line (Cancer Cell Line Encyclopedia)
Link: https://depmap.org/portal/cell_line/SNU719_STOMACH
